Gene class: Actin-binding
Species: Homo sapiens
Database: Human Protein Atlas

Genes (274):
ABITRAM, ABLIM1, ABRA, ACTN1, ACTN2, ACTN3, ACTN4, ACTR2, ACTR3, ACTR3B, ACTR3C, ADD1, ADD2, ADD3, AFAP1, AIF1, AIF1L, ALKBH4, ANLN, ARPC1A, ARPC1B, ARPC2, ARPC3, ARPC4, ARPC5,
ARPC5L, AVIL, BAIAP2L1, CALD1, CAMK2B, CAP1, CAPG, CAPZA1, CAPZA2, CAPZA3, CAPZB, CFL1, CFL2, CLMN, CNN1, CNN2, CNN3, COBL, CORO1A, CORO1B, CORO1C, CORO2A, CORO2B, CORO7, COTL1,
CSRP3, CYFIP1, DAAM1, DBN1, DBNL, DIAPH1, DIXDC1, DMD, DMTN, DNASE1, DST, DSTN, EMD, ENAH, ENC1, EPB41, EPB41L1, EPB41L2, EPB41L3, EPS8, ERMN, ESPN, ESPNL, EVL, FAM107A,
FBXO25, FGD4, FHDC1, FHOD1, FHOD3, FKBP15, FLII, FLNA, FLNB, FLNC, FMN1, FMN2, FRG1, FSCN1, FSCN2, FSCN3, GAS2L3, GC, GSN, HDAC6, HIP1, HIP1R, IMPACT, INF2, INO80,
INPPL1, ITPRID2, JMY, KLHL1, KLHL17, KLHL2, KLHL20, KLHL27, KLHL3, KLHL4, KLHL5, KPTN, LASP1, LCP1, LIMA1, LIMS1, LMOD1, LMOD2, LUZP1, MACF1, MAEA, MARCKS, MARCKSL1, MED28, MEFV,
MIB2, MICAL1, MICAL2, MICAL3, MISP, MPRIP, MRTFA, MTSS1, MTSS2, MYBPC1, MYBPC2, MYBPC3, MYH1, MYH10, MYH11, MYH13, MYH14, MYH15, MYH2, MYH3, MYH4, MYH6, MYH7, MYH7B, MYH8,
MYH9, MYLK, MYO10, MYO15A, MYO16, MYO18B, MYO19, MYO1A, MYO1B, MYO1C, MYO1D, MYO1E, MYO1F, MYO1G, MYO3A, MYO3B, MYO5A, MYO5B, MYO5C, MYO6, MYO7A, MYO7B, MYO9A, MYO9B, MYOT,
MYPN, MYRIP, NEB, NEBL, NEXN, NRAP, PALLD, PARVA, PARVB, PARVG, PFN1, PFN2, PFN3, PHACTR1, PHACTR2, PHACTR3, PHACTR4, PICK1, PIP, PLEC, PLS1, PLS3, POF1B, PPP1R18, PPP1R9A,
PPP1R9B, PXK, RDX, SCIN, SETD3, SHROOM1, SHROOM2, SHROOM3, SHROOM4, SNTA1, SNTB1, SNTB2, SNTG1, SNTG2, SPEF1, SPIRE1, SPIRE2, SPTA1, SPTAN1, SPTB, SPTBN1, SPTBN2, SPTBN4, SPTBN5, SSH1,
SSH2, STK38L, SVIL, SYN1, SYNE1, SYNE2, SYNPO, SYNPO2, SYNPO2L, TAGLN, TMOD1, TMOD2, TMOD3, TMOD4, TMSB10, TMSB15A, TMSB15B, TMSB4X, TMSB4Y, TNNI1, TNNI2, TNNI3, TNS1, TNS4, TPM1,
TPM2, TPM3, TPM4, TPRN, TRIOBP, TWF1, TWF2, UTRN, VASP, VCL, VIL1, VILL, WASF1, WASF2, WASF3, WASHC1, WASL, WDR1, WHAMM, WIPF1, WIPF2, WIPF3, XIRP1, XIRP2
